arachidonate 5,6-epoxygenase activity
Rattus norvegicus, Gene Ontology annotations

Catalysis of an NADPH- and oxygen-dependent reaction that converts arachidonic acid to cis-5,6-epoxyeicosatrienoic acid.

Identifier: GO:0106301
Synonyms: arachidonic acid 5,6-epoxygenase activity
Parent terms: is a arachidonate epoxygenase activity
Aspect: molecular function
Evidence codes: ISO sequence orthology

Genes annotated directly (1):
- Cyp2j4 (cytochrome P450, family 2, subfamily j, polypeptide 4): enables, ISO
